# avoids bacterial lawn WBPhenotype:0000402

Organism: Caenorhabditis elegans
Source: WormEnrichr library Phenotypes WormBase 2018
Set type: genes associated with a phenotype

Genes (447):
cyc-1, hars-1, Y73B3A.18, Y39B6A.42, pas-5, his-72, hsp-90, rpt-5, pas-1, gsp-2, ril-1, vha-11, vha-6, atad-3, cct-7, his-54, bah-2, elt-2, rps-13, prp-21, pdha-1, F33D11.10, sams-1, rpt-1, fat-6,
drl-1, eif-2gamma, rps-8, nfs-1, hsp-6, sec-11, rpl-7, rpsa-1, gpb-1, pas-4, his-6, tra-1, sdhb-1, syf-2, ifo-1, C30F12.2, sftb-2, C53H9.2, R53.4, tin-44, nog-1, F23H11.5, his-55, T25B9.9, snrp-200,
lin-41, vha-3, cct-1, his-15, K07A12.5, sftb-1, lias-1, rpl-11.1, eef-2, wars-1, gld-2, tba-4, eif-4A3, rpl-18, mdt-6, pab-1, atp-4, rps-29, mrps-27, his-58, rpl-13A, Y54H5A.2, rps-26, lurp-1, crh-1,
rpn-8, Y65B4A.4, fars-1, phb-2, sqst-5, spt-5, nduf-7, mrps-30, pbs-4, his-18, atp-5, his-2, nuo-3, syx-5, mlt-8, let-858, gna-2, gfm-1, fah-1, dhcr-7, eps-8, nduf-9, ceh-27, let-754, itr-1,
nssp-7, rpl-6, his-8, eif-3.F, his-73, sdha-2, rpt-2, ZK546.2, mcm-2, rps-20, T10B5.4, asb-1, Y71H2AM.20, nsf-1, rps-21, gro-3, ima-3, rps-5, rpl-10L, vit-5, F32D8.13, snr-3, his-66, rpt-3, pign-1,
tomm-40, atp-2, aka-1, cox-5A, his-44, idha-1, cox-4, rpl-23, his-27, K08D12.3, F58F12.1, sec-12, iars-1, adk-1, rps-6, sec-24.1, rpc-2, AC8.6, rpl-14, rpb-7, cox-6C, vha-17, xpo-2, ccdc-47, Y65B4A.7,
let-630, rpl-21, sago-2, rpl-9, hpo-18, aex-5, sec-61.G, asg-2, pas-7, Y23H5A.8, vps-20, cars-1, ucr-1, unc-32, C47E8.11, gspd-1, dhc-1, mlt-11, pbs-1, pept-1, pho-1, B0496.1, let-767, his-48, rpl-24,
rps-3, yars-2, iff-2, rpl-22, rps-12, let-607, chil-11, slc-25A37, flr-1, tkt-1, pbs-3, mfsd-6, nhr-67, rpl-30, acs-1, atgl-1, cmd-1, dre-1, snr-1, rpn-6.1, rpl-8, ndua-13, C27A2.12, lips-11, rps-27,
vps-32.1, rpt-4, zmp-2, gro-1, ant-1.1, cox-7C, rpn-7, vha-9, his-20, ptc-1, rpl-10a, nduf-6, maph-1.1, F54B11.8, T07A9.14, rars-1, his-45, vha-19, mrpl-10, pod-2, kle-2, rpl-5, qua-1, smgl-1, unc-60,
F21H12.3, rps-17, rpl-35, myrf-1, inf-1, dlst-1, dyci-1, cct-8, alg-1, his-22, snr-2, F36A2.7, cyc-2.1, apm-1, alh-4, C01B10.11, ppw-1, C42C1.3, spg-7, C02B4.3, snr-6, his-11, rpl-27, F53E2.2, F55A3.7,
nhx-2, ins-17, uaf-1, tars-1, syf-1, Y57G11C.1147, nhr-25, act-5, C46G7.1, set-33, pfs-2, atp-3, rplp-0, cbp-3, rpl-3, vha-15, eif-1.A, sup-17, elo-5, Y71F9AL.12, uaf-2, elo-3, rps-15A, rpl-17, imb-3,
dars-1, phkg-1, sptl-1, rps-3A, cox-5B, hmgs-1, dve-1, glp-4, rpl-31, timm-23, fbn-1, taf-5, fars-3, rpl-34, nbs-1, pbs-2, ndua-5, sec-24.2, cacn-1, lpd-5, F32H2.6, rpl-7A, nduc-2, ptc-3, gas-1,
rpn-3, hsp-4, rps-27A, rpb-2, egl-8, tads-1, sel-8, rab-10, pas-6, T08B1.1, rpl-37.1, eme-1, H41C03.1, nhr-23, tag-297, rpn-1, his-7, cox-6B, cal-6, atp-1, rfgp-1, scpl-4, asg-1, his-40, pole-1,
rpl-36, B0250.7, cdc-48.1, sftd-3, vha-2, T02H6.11, egg-3, car-1, pmt-1, his-59, pbs-6, act-3, K12H4.5, emb-5, his-63, rpl-32, hsp-60, figl-1, Y57E12AL.6, ints-2, act-2, ndus-8, rpl-11.2, pal-1, lsm-7,
snr-7, W03G11.3, hrpu-1, egl-45, hach-1, bed-3, ept-1, ftt-2, kars-1, ears-1, rps-14, ndub-10, rps-28, dld-1, timm-17B.1, rpl-37.2, nuo-1, tbb-1, Y71H2AL.2, pie-1, rps-24, spk-1, Y65B4A.2, cct-4, nhr-61,
F57B9.3, pan-1, vhp-1, rpn-2, snt-5, eat-6, hrpa-1, gld-1, icd-2, rpn-11, col-101, npp-8, rpl-18A, ran-4, F49D11.2, Y75B8A.33, ufd-1, pbs-7, ndub-8, nlp-40, rnp-4, cas-2, snr-4, tba-2, cab-1,
vit-3, gars-1, his-39, prp-8, adt-2, his-52, vha-1, his-3, his-4, pbo-1, B0250.3, F26A3.5, qars-1, sca-1, vha-12, ptc-2, vit-4, rnp-7, C31H5.6, vha-8, pyp-1, hxk-1, pyk-1, his-49, cct-2,
ogdh-1, gro-2, let-70, gdh-1, tba-1, uba-1, mrps-22, dnc-1, pcyt-1, ndub-2, sbp-1, eif-3.B, act-1, hsp-1, nuo-4, spt-16, ndub-6, ubc-6, cts-1, rpl-36A, pars-1, osm-11
